Disease: immunoglobulin light chain amyloidosis
Species: Xenopus laevis
Database: Alliance of Genome Resources disease annotations
Description: An amyloidosis that is characterized by misfolded and aggregated amyloidogenic immunoglobulin light chains produced by marrow clonal plasma cells.
Identifier: DOID:0080933
Synonyms: AL amyloidosis; light chain amyloidosis; Primary AL amyloidosis; primary amyloid; Primary Amyloidosis; Primary systemic AL amyloidosis
Parent terms: is a heart disease; is a liver disease; is a kidney disease; is a inherited metabolic disorder; is a amyloidoma; is a amyloidosis
Evidence codes: IEA electronic annotation

Associated genes (4):
- mmp1.L (matrix metallopeptidase 1 L homeolog): marker via orthology, IEA based on MMP1 (Hsa)
- mmp2.S (matrix metallopeptidase 2 S homeolog): marker via orthology, IEA based on MMP2 (Hsa)
- mmp1.S (matrix metallopeptidase 1 S homeolog): marker via orthology, IEA based on MMP1 (Hsa)
- mmp3.L (matrix metallopeptidase 3 L homeolog): marker via orthology, IEA based on MMP3 (Hsa)
